# retinitis pigmentosa 75

Organism: Xenopus tropicalis
Source: Alliance of Genome Resources disease annotations
Evidence codes: IEA electronic annotation

A retinitis pigmentosa that has material basis in mutation in the AGBL5 gene on chromosome 2p23.

Associated genes (1):
- agbl5 (AGBL carboxypeptidase 5): implicated via orthology, IEA based on AGBL5 (Hsa)

Identifier: DOID:0110361
Synonyms: AGBL5-RELATED CONDITION; AGBL5-RELATED DISORDERS; RP75
Parent terms: is a autosomal recessive disease; is a retinitis pigmentosa
